Organism: Homo sapiens
Source: Human Phenotype Ontology gene annotations

Genes with this phenotype in their diseases (6):
- F8: hemophilia A (OMIM:306700); Bleeding disorder in hemophilia A carriers (ORPHA:177926, very frequent); Moderate hemophilia A (ORPHA:169805, very frequent); 1 more
- MCFD2 (multiple coagulation factor deficiency 2, ER cargo receptor complex subunit): Combined deficiency of factor V and factor VIII (ORPHA:35909, very frequent); factor 5 and Factor VIII, combined deficiency of, 2 (OMIM:613625)
- SOS1 (SOS Ras/Rac guanine nucleotide exchange factor 1): Noonan syndrome 4 (OMIM:610733, 1/1)
- GGCX (gamma-glutamyl carboxylase): body skin hyperlaxity due to vitamin K-dependent coagulation factor deficiency (OMIM:610842, 1/1)
- VWF (von Willebrand factor): von Willebrand disease 1 (OMIM:193400); von Willebrand disease 3 (OMIM:277480, 1/1)
- LMAN1 (lectin, mannose binding 1): factor V and factor VIII, combined deficiency of, type 1 (OMIM:227300); Combined deficiency of factor V and factor VIII (ORPHA:35909, very frequent)

Phenotype: Reduced factor VIII activity
Reduced activity of coagulation factor VIII. Factor VIII (fVIII) is a cofactor in the intrinsic clotting cascade that is activated to fVIIIa in the presence of minute quantities of thrombin. fVIIIa acts as a receptor, for factors IXa and X.
Identifier: HP:0003125
Parent terms: is a Abnormal factor VIII activity
